Relations of Homo sapiens NSFL1C in curated interaction databases, through Pathway Commons

NSFL1C interacts with ACAD11 (BioGRID) [PMID 26389662]; AGRN (BioGRID) [PMID 29872149]; AHCY (BioGRID) [PMID 22863883]; ALDOC (BioGRID) [PMID 22863883]; ALPP (BioGRID) [PMID 18775313]; ANP32A (IntAct/HPRD) [PMID 16169070]; AP2B1 (BioGRID) [PMID 34079125]; APP (IntAct/BioGRID) [PMID 25959826]; ASPSCR1 (IntAct/BioGRID) [PMID 26389662, 28514442, 33961781]; ATIC (BioGRID) [PMID 22863883]; BAP1 (BioGRID) [PMID 35446349]; BAX (IntAct/BioGRID) [PMID 26496610]; BCAP31 (BioGRID) [PMID 34079125]; BTRC (BioGRID) [PMID 25900982]; C11orf54 (BioGRID) [PMID 26344197]; CAPN2 (BioGRID) [PMID 22863883]; CCNF (BioGRID) [PMID 33729478, 36114006]; CCT2 (BioGRID) [PMID 22939629]; CDC42 (BioGRID) [PMID 31871319]; CDH1 (BioGRID) [PMID 25468996]; CDK1 (BioGRID/HPRD) [PMID 12810701]; CDV3 (BioGRID) [PMID 22863883]; CFTR (IntAct) [PMID 36012204]; CTNNB1 (BioGRID) [PMID 34079125]; CUL1 (BioGRID) [PMID 18775313].
NSFL1C interacts with CUL2 (BioGRID) [PMID 18775313]; CUL3 (BioGRID) [PMID 18775313]; CYLD (BioGRID) [PMID 31762063]; DBI (IntAct/BioGRID) [PMID 21900206]; DHFR2 (BioGRID) [PMID 34079125]; DHX15 (BioGRID) [PMID 22863883]; DIRAS3 (BioGRID) [PMID 34079125]; DNAJC22 (BioGRID) [PMID 33957083]; DYNLT1 (BioGRID) [PMID 28718761]; EZH2 (BioGRID) [PMID 36517590]; FAF1 (BioGRID) [PMID 26389662, 28443643]; FAM32A (IntAct/HPRD) [PMID 16169070]; FBXO7 (IntAct/BioGRID) [PMID 26496610]; FGGY (IntAct/BioGRID) [PMID 26389662, 28514442, 33961781]; FH (BioGRID) [PMID 22863883]; FNDC3A (BioGRID) [PMID 32963011]; GET3 (BioGRID) [PMID 35552390]; GJD3 (BioGRID) [PMID 34079125]; GLMN (IntAct/HPRD) [PMID 16169070]; GMDS (BioGRID) [PMID 22863883]; GOLGA2 (BioGRID) [PMID 34079125]; GPC1 (BioGRID) [PMID 27576135]; GSK3B (IntAct/BioGRID) [PMID 21900206]; HDAC4 (BioGRID) [PMID 27684187]; HIF1A (BioGRID) [PMID 18775313].
NSFL1C interacts with HK1 (BioGRID) [PMID 22863883]; HSPA1A (BioGRID) [PMID 22863883]; HSPA1B (BioGRID) [PMID 22863883]; HSPA7 (BioGRID) [PMID 22863883]; IDE (BioGRID) [PMID 26389662, 35552390]; IKBKG (BioGRID) [PMID 22990857, 27929056]; INS (IntAct) [PMID 26496610]; ISG15 (BioGRID) [PMID 34599178]; ITPA (BioGRID) [PMID 26344197]; KBTBD4 (BioGRID) [PMID 33417871]; KDM1A (BioGRID) [PMID 34079125]; KIF2A (BioGRID) [PMID 34079125]; KRAS (BioGRID) [PMID 34079125]; KRT18 (BioGRID) [PMID 34079125]; LACTB (BioGRID) [PMID 26389662]; LIN54 (IntAct) [PMID 17531812]; LIPE (IntAct/BioGRID/HPRD) [PMID 16169070]; LMAN1 (BioGRID) [PMID 34079125]; MAGEL2 (BioGRID) [PMID 34265304]; MAPT (IntAct) [PMID 35063084]; MCL1 (BioGRID) [PMID 31536960]; MED4 (IntAct/BioGRID) [PMID 25281560]; MFN2 (BioGRID) [PMID 32877691]; MOB2 (BioGRID) [PMID 37536630]; MSN (BioGRID) [PMID 22863883].
NSFL1C interacts with MTCH2 (BioGRID) [PMID 32877691]; MYC (BioGRID) [PMID 29467282]; MYH13 (BioGRID) [PMID 26389662]; MYH9 (BioGRID) [PMID 35552390]; MYO6 (IntAct/BioGRID) [PMID 29467281]; NAE1 (BioGRID) [PMID 22863883]; NEDD8 (BioGRID) [PMID 33665565]; NF1 (BioGRID) [PMID 22105171]; NGLY1 (BioGRID) [PMID 16807242]; NPLOC4 (BioGRID) [PMID 18775313, 26389662, 35552390]; NR2C2 (BioGRID) [PMID 30463901]; NUF2 (IntAct/BioGRID) [PMID 26496610]; OAT (BioGRID) [PMID 35552390]; PAPSS1 (BioGRID) [PMID 22863883]; PARP6 (BioGRID) [PMID 22863883]; PBK (BioGRID) [PMID 19900192]; PDK1 (IntAct/BioGRID) [PMID 26496610]; PDXDC1 (BioGRID) [PMID 26344197]; PEBP1 (BioGRID) [PMID 31536960]; PHAX (IntAct/BioGRID) [PMID 21900206]; PINK1 (BioGRID) [PMID 30783609]; PLAA (BioGRID) [PMID 22863883, 35552390]; PPP1CC (BioGRID) [PMID 30344098]; PPP1R11 (BioGRID) [PMID 30344098]; PPP1R2 (BioGRID) [PMID 22863883].
NSFL1C interacts with PPP1R7 (BioGRID) [PMID 30344098]; PPP4R3A (IntAct/BioGRID) [PMID 26496610]; PRKACA (BioGRID) [PMID 30783609]; PRMT5 (BioGRID) [PMID 26344197]; PRNP (IntAct/BioGRID) [PMID 29791485]; PSMB2 (BioGRID) [PMID 35552390]; PSMC1 (BioGRID) [PMID 26344197]; PSMC6 (BioGRID) [PMID 35552390]; PSMD12 (BioGRID) [PMID 35552390]; PSMD2 (BioGRID) [PMID 18775313]; PTMA (BioGRID) [PMID 22863883]; PXMP2 (BioGRID) [PMID 34079125]; RHOA (BioGRID) [PMID 31871319]; RHOBTB1 (BioGRID) [PMID 31871319]; RHOBTB2 (BioGRID) [PMID 31871319]; RHOD (BioGRID) [PMID 31871319]; RHOF (BioGRID) [PMID 31871319]; RHOG (BioGRID) [PMID 31871319]; RHOH (BioGRID) [PMID 31871319]; RND1 (BioGRID) [PMID 31871319]; RND2 (BioGRID) [PMID 31871319]; RNF4 (BioGRID) [PMID 29180619]; RPL22 (IntAct/BioGRID/HPRD) [PMID 16169070]; SEM1 (IntAct/BioGRID) [PMID 24811749]; SFN (BioGRID) [PMID 26344197].
NSFL1C interacts with SH3BGRL (BioGRID) [PMID 22939629]; SLK (BioGRID) [PMID 26344197]; SNTG2 (BioGRID) [PMID 27404360]; SNX27 (BioGRID) [PMID 34315543]; SPRTN (BioGRID) [PMID 23042607]; SPTAN1 (BioGRID) [PMID 35552390]; SRP14 (IntAct/HPRD) [PMID 16169070]; STAU1 (BioGRID) [PMID 36232890]; STX4 (BioGRID) [PMID 34079125]; STX5 (BioGRID/HPRD) [PMID 9506515, 12473691]; TARDBP (IntAct/BioGRID/HPRD) [PMID 16169070, 32814053]; TATDN1 (BioGRID) [PMID 22863883]; TENT5C (BioGRID) [PMID 32963011]; TIPARP (BioGRID) [PMID 35439318]; TRA (BioGRID) [PMID 27785701]; TRIM14 (BioGRID) [PMID 29053956]; TRIM67 (BioGRID) [PMID 36215168]; TUBB2A (BioGRID) [PMID 22863883]; TUFM (BioGRID) [PMID 22863883]; UBA3 (BioGRID) [PMID 22863883]; UBA5 (BioGRID) [PMID 22863883]; UBC (BioGRID) [PMID 16007098, 18775313, 19285159, 22990857, 28190767, 31699778 and 1 more]; UBQLN2 (BioGRID) [PMID 33277362]; UBR1 (BioGRID) [PMID 18775313]; UBXN1 (BioGRID) [PMID 22863883, 35552390].
NSFL1C interacts with UBXN10 (BioGRID) [PMID 26389662]; UBXN2A (BioGRID) [PMID 26389662, 33961781]; UBXN2B (BioGRID) [PMID 33961781]; UBXN4 (BioGRID) [PMID 26344197]; UBXN6 (BioGRID/HPRD) [PMID 18656546, 26389662]; UBXN7 (BioGRID) [PMID 26389662, 35552390]; UFD1 (BioGRID) [PMID 18775313, 26344197, 26389662]; VCF1 (BioGRID) [PMID 26389662, 33961781]; VCP (IntAct/DIP/BioGRID/HPRD) [PMID 12473691, 12810701, 16234241, 16275660, 18656546, 18775313 and 31 more]; VCPIP1 (IntAct/BioGRID/HPRD) [PMID 12473691, 18775313, 19615732, 26389662]; XRCC6 (BioGRID) [PMID 30585729]; ZRANB1 (BioGRID) [PMID 35944360].
NSFL1C is in a complex with VCP (IntAct) [PMID 14681455, 18208387, 21914798, 28819009].